# gonad development

Organism: Danio rerio
Source: ZFIN single-gene phenotypes, by affected structure or process
Aspect: biological process

The process whose specific outcome is the progression of the gonad over time, from its formation to the mature structure. The gonad is an animal organ that produces gametes; in some species it also produces hormones.

Genes whose perturbation gives this phenotype (14):
- meioc (meiosis specific with coiled-coil domain): (quality) moto<t31533> (TU) ZDB-PUB-060606-1
- parn (poly(A)-specific ribonuclease (deadenylation nuclease)): (disrupted) parn<zf4045/zf4045> (AB) ZDB-PUB-230621-39
- unm_t31296: (quality) unm_t31296<t31296> (TU) ZDB-PUB-060606-1
- unm_t31367: (quality) unm_t31367<t31367> (TU) ZDB-PUB-060606-1
- unm_t31368: (quality) unm_t31368<t31368> (TU) ZDB-PUB-060606-1
- unm_t31370: (quality) unm_t31370<t31370> (TU) ZDB-PUB-060606-1
- unm_t31371: (quality) unm_t31371<t31371> (TU) ZDB-PUB-060606-1
- unm_t31445: (quality) unm_t31445<t31445> (TU) ZDB-PUB-060606-1
- unm_t31448: (quality) unm_t31448<t31448> (TU) ZDB-PUB-060606-1
- unm_t31449: (quality) unm_t31449<t31449> (TU) ZDB-PUB-060606-1
- unm_t31530: (quality) unm_t31530<t31530> (TU) ZDB-PUB-060606-1
- unm_t31531: (quality) unm_t31531<t31531> (TU) ZDB-PUB-060606-1
- unm_t31532: (quality) unm_t31532<t31532> (TU) ZDB-PUB-060606-1
- unm_t31559: (quality) unm_t31559<t31559> (TU) ZDB-PUB-060606-1

Further genes annotated to more specific terms (24):
amh, ar, bmp15, bmpr2b, brca2, cyp11a1.2, cyp11c1, cyp19a1a, dmrt1, dnd1, egfra, epg5, figla, foxp3a, fshb, fshr, gdf9, gh1, pgr, pgrmc1, prmt5, sox3, star, unm_t30421

Identifier: GO:0008406
Synonyms: gonadogenesis
Parent terms: is a animal organ development; is a reproductive structure development; part of development of primary sexual characteristics
Child terms with annotated genes: male gonad development (8); female gonad development (22)
